negative regulation of forebrain neuron differentiation
Gallus gallus, Gene Ontology annotations

Any process that stops, prevents or reduces the frequency, rate or extent of forebrain neuron differentiation.

Identifier: GO:2000978
Parent terms: is a negative regulation of neuron differentiation; is a regulation of forebrain neuron differentiation
Regulates: negatively regulates forebrain neuron differentiation
Aspect: biological process
Evidence codes: IEA electronic annotation

Genes annotated directly (1):
- B2M (beta-2-microglobulin): involved in, IEA
